BPIFA1
Homo sapiens, Harmonizome dataset Pathway Commons Protein-Protein Interactions

BPI fold containing family A, member 1. This gene is the human homolog of murine plunc, and like the mouse gene, is specifically expressed in the upper airways and nasopharyngeal regions. The encoded antimicrobial protein displays antibacterial activity against Gram-negative bacteria. It is thought to be involved in inflammatory responses to irritants in the upper airways and may also serve as a potential molecular marker for detection of micrometastasis in non-small-cell lung cancer. Multiple transcript variants resulting from alternative splicing in the 3' UTR have been detected, but the full-length nature of only three are known. [provided by RefSeq, Aug 2014] (NCBI Entrez Gene Database, 51297)

Link: http://www.ncbi.nlm.nih.gov/gene/51297
Set type: interacting protein
Association: protein-protein associations from low-throughput or high-throughput protein-protein interaction data
Measurement: association by data aggregation

Genes (10):
AZGP1, BPIFB1, IKBIP, LNX1, LTF, SMAD6, TCN1, UBC, UBQLN4, WFDC2
